Compound: BUPARLISIB
Species: Homo sapiens
Database: Probes & Drugs

Targets (14):
- AKR1C3 (aldo-keto reductase family 1 member C3): biochemical pActivity 4.93; cellular pActivity 5.1
- MTOR (mechanistic target of rapamycin kinase): biochemical pActivity 6.01; cellular pActivity 6.08
- PI4KB (phosphatidylinositol 4-kinase beta): biochemical pActivity 4.4
- PIK3C2B (phosphatidylinositol-4-phosphate 3-kinase catalytic subunit type 2 beta): biochemical pActivity 5.68
- PIK3C3 (phosphatidylinositol 3-kinase catalytic subunit type 3): biochemical pActivity 5.62
- PIK3CA (phosphatidylinositol-4,5-bisphosphate 3-kinase catalytic subunit alpha): inhibitor; biochemical pActivity 7.52; cellular pActivity 6.93
- PIK3CB (phosphatidylinositol-4,5-bisphosphate 3-kinase catalytic subunit beta): inhibitor; biochemical pActivity 6.78; cellular pActivity 6.28
- PIK3CD (phosphatidylinositol-4,5-bisphosphate 3-kinase catalytic subunit delta): inhibitor; biochemical pActivity 6.94
- PIK3CG (phosphatidylinositol-4,5-bisphosphate 3-kinase catalytic subunit gamma): inhibitor; biochemical pActivity 6.58
- PIK3R1 (phosphoinositide-3-kinase regulatory subunit 1): biochemical pActivity 7.4; cellular pActivity 7.75
- PIK3R2 (phosphoinositide-3-kinase regulatory subunit 2): inhibitor; drug target
- PIK3R3 (phosphoinositide-3-kinase regulatory subunit 3): inhibitor; drug target
- PIK3R5 (phosphoinositide-3-kinase regulatory subunit 5): biochemical pActivity 6.89
- PRKDC (protein kinase, DNA-activated, catalytic subunit): biochemical pActivity 5.46
